# PRC1

Organism: Homo sapiens
Source: miEAA, miRTarBase mature

microRNAs (17):
hsa-miR-505-3p hsa-miR-302c-3p hsa-miR-5692a hsa-miR-1260b hsa-miR-2277-3p hsa-miR-3977 hsa-miR-1324 hsa-miR-520f-3p hsa-miR-125a-5p hsa-miR-4473 hsa-miR-548b-3p hsa-miR-373-3p hsa-miR-512-3p hsa-miR-3166 hsa-miR-6507-5p hsa-miR-633 hsa-miR-92a-3p
